Organism: Homo sapiens
Source: BloodGen3 blood transcription modules
Method: co-expression across 16 blood transcriptome conditions

Genes (26):
CLTA, DBNDD2, FAM50A, PSMC6, PPP2R5C, CD99L2, POLE4, KLHDC3, RPS29, STX4, HERPUD1, HENMT1, UBLCP1, STING1, DHRS1, ERH, SYT11, GUSB, CYC1, COMT, EIF6, BACC1, TBCB, PIN1, HPRT1,
FKBP11

Module: M14.16
Module aggregate: A24
